Organism: Homo sapiens
Source: Probes & Drugs

Targets (6):
- MEN1 (menin 1): biochemical pActivity 4.75
- LMNA (lamin A/C): biochemical pActivity 7.5
- RECQL (RecQ like helicase): biochemical pActivity 4.4
- FBXO3 (F-box protein 3): biochemical pActivity 4.8
- KMT2A (lysine methyltransferase 2A): biochemical pActivity 4.75
- MAPT (microtubule associated protein tau): biochemical pActivity 4.4

Compound: PD231215
